Transcription factor: HMX2 (H6 family homeobox 2)
Species: Homo sapiens
Database: ChEA3 tissue library, retina
Content: genes co-expressed with the factor in samples of this tissue

Co-expressed genes (300):
RP11-196G11.1, UBE2SP2, GS1-393G12.13, RP11-346M5.1, CHTF18, CKS1BP6, SERPINH1P1, CCDC74BP1, CHCHD2P8, NKX2-1, CBX3P1, IPO8P1, PSAT1P1, MAPK9, H2AX, AL021546.6, FCGR2A, TELO2, HMGN2P13, RPL13P12, RP11-24H1.1, RPL23AP46, BANF1P3, RP11-490H24.5, RNASEK-C17orf49,
WBP1LP2, FAUP1, RPS2P2, MYADML, TREX2, RPS2P48, BIRC5, RPS2P46, PLK1, PKMYT1, AC011530.4, HNRNPA1P38, RPS7P14, ZNF648, GTPBP6, TUBA1C, MSNP1, IKBKGP1, RP11-169K16.8, CCT6P2, RP5-1118D24.2, NUS1P1, CDC20, CTA-351J1.1, RPL9P18,
KRT18P27, KRT8P36, KRT18P47, HMMR, HNRNPA1P27, KRT8P10, AC004692.5, CNN2P4, BUB3, KRT18P8, CPNE7, RPL3P7, RPL21P4, RP11-113C12.2, AL772307.1, GAPDHP31, RP11-465N4.2, RPSAP4, UBE2SP1, RPL10P1, RP4-583P15.15, KMT5AP1, AC139143.2, RP11-371E8.2, AURKA,
RPS7P8, RP11-591L14.1, EEF1A1P4, RPL35P1, HSPA8P16, KRT8P13, ACTG1P19, CDCA5, RP11-793K1.1, RPS2P7, CARD11, TEDC2, RP11-478B9.3, TNFRSF12A, GAPDHP58, LIME1, RP11-324J13.1, AC090498.1, RPL12P19, LDHAP7, ACTG1P23, RP5-878I13.1, LDHAP4, RPL32P31, AC005795.1,
TEDC1, KRT8P9, CROCCP5, CTC-260F20.3, RPL17P26, TNIP2, ANXA2P3, RPSAP66, ACTBP2, ACTG1P11, ACTG1P2, CTD-2086L14.1, RP11-447H19.1, RPS7P10, RP11-183G22.1, AC097711.1, AC243687.1, DND1, CDKN2A, FAR1P1, REEP4, INO80E, PKD1P1, RPS9P1, AC091492.2,
RP11-941H19.1, SPANXC, TUBBP1, RPSAP3, RP11-219G10.1, RP3-342P20.2, RP11-193H5.2, RP11-553P9.1, RPL3P1, KRT18P1, HNRNPKP4, RP11-36C20.1, SHMT2, RPL5P5, KRT8P48, RP11-178L8.4, RP1-49C23.1, GRK6, RPL7P19, CHCHD2P9, FADD, HSPA8P8, RPS10P27, TWF1P1, RPL7AP33,
RP11-7G12.1, KRT8P1, EXOSC3P1, RP11-438L7.3, TK1, MAFK, RPL21P75, PFN1P1, C19orf48P, AC073072.7, RP11-401L13.4, HMGB1P10, YDJC, KRT18P2, HMGA1P3, RPSAP55, FBXL8, SIAE, RP11-12M9.4, RP11-471B18.1, MTHFD2P6, RPL10AP6, AC073610.5, RPL9P7, RP11-12M9.3,
SLC5A2, TUBAP2, GAPDHP38, RPL12P33, YBX1P10, AP000281.1, EEF1A1P24, ACTBP8, MED22, AL135787.1, EIF4BP3, RPL13AP3, TUBBP6, CKS2, CTD-2186M15.1, DTYMK, RPSAP45, HSPA8P5, RPS2P55, TUBBP2, TRMT61A, RPL7P26, HNRNPA1P11, POC1A, AC007679.1,
SNRPB, RNF166, HSPA8P1, RP11-429H5.1, HINT3, RPL13AP25, KRT8P22, CFL1P2, RP11-568J23.1, RPSAP29, RPL3P5, KRT8P24, RPSAP8, PSAT1P3, CTD-2290P7.1, RPL36A-HNRNPH2, CTD-2576F9.1, PKMP1, RP11-824M15.3, RP11-451M19.2, RPLP0P11, RPL13P, GPR176, RP11-887P2.3, RP11-84H6.1,
RP11-170M17.2, HSPA8P9, PSME2P2, RP11-609L3.1, DEPDC1, SLC2A4RG, RP11-439L8.2, KRT18P3, CIMIP2A, RP11-134G8.6, MTHFD2P7, RP11-356M20.2, HNRNPKP1, RPL12P35, PWP2, RPS3P6, RP11-624L12.1, METRN, GAPDHP73, RP11-627K11.1, KRT8P14, CTD-2063L20.1, RP1-140J1.4, KRT8P5, RP11-574F21.3,
PGAM4, RPS2P35, RP11-393N4.2, UBE2S, RP4-765C7.2, EEF1A1P17, RPL13AP2, CEP55, CORO7-PAM16, SPINDOC, RP11-83J16.1, CTD-2311A18.1, RP11-368N21.1, KRT8P35, RPL23AP37, CH17-12M21.1, CKS1B, RP11-700P18.1, RP11-468E2.2, FTH1P8, PSMC1P2, KRT8P37, RP11-778D9.4, SDCBP2, RPSAP42,
RP11-92K2.2, NPM1P12, EEF1GP8, NHP2P1, RPSAP17, HNRNPCP2, RPSAP19, KRT18P65, EIF4BP9, RP11-397E7.1, SDCBPP3, HMGB1P20, GAPDHP21, RPL13AP7, EEF1A1P26, PPIAL4C, PABIR2, RPS2P4, RP11-114H7.1, CTD-2033A16.2, HSPD1P1, ENTPD6, CTC-360G5.8, CCNB2, FHP1
